# WAY-119574

Organism: Homo sapiens
Source: Probes & Drugs

Targets (5):
- TGR: biochemical pActivity 4.4
- MAPT (microtubule associated protein tau): biochemical pActivity 4.6
- ALDH1A1 (aldehyde dehydrogenase 1 family member A1): biochemical pActivity 7.85
- MEN1 (menin 1): biochemical pActivity 5.15
- KMT2A (lysine methyltransferase 2A): biochemical pActivity 5.15
